Transcription factor: MAFB (MAF bZIP transcription factor B)
Species: Homo sapiens
Database: ChEA3 tissue library, heart
Content: genes co-expressed with the factor in samples of this tissue

Co-expressed genes (300):
LRRC25, LAPTM5, PLTP, CD53, TBXAS1, ALOX5, C1QB, CLEC10A, GNA15, SLAMF8, IRF5, C1QC, VSIG4, CD4, C1QA, ITGAM, SERPING1, FCER1G, IRF8, FCGR3A, PIK3R5, OAF, LYVE1, SCARA5, SLCO2B1,
RNASE1, PILRA, PRSS36, CCL13, GPX3, C1orf162, PTAFR, PMP22, GSN, STAB1, FPR3, ACKR1, TNFSF13, SERPINF1, MS4A4A, SLC43A3, THEMIS2, NOD2, TRPM2, CD163, DOK2, SIGLEC1, NLRP3, CD209, SERPINA3,
HVCN1, CFD, ANGPTL2, MARCO, BATF, C3AR1, FGR, MRC1, CD300LF, MOCS1, CSF1R, LCP2, CD5, CCR1, CST3, ARHGAP30, TIPE2, AIF1, C1R, SLC48A1, SRRM3, CTSB, CFP, MYO1F, CLEC4G,
GAS7, IFI30, SPI1, MGP, PLAAT4, ARRB2, HCK, CD74, ACVRL1, TMEM150B, CKM, KANK2, ST6GALNAC2, HLA-DRA, TCN2, ARHGAP27, CST7, C1QTNF1, SCN1B, SOD3, RGMA, CTSH, AQP3, IL2RG, LSP1,
MLX, CIDEB, RASL11A, UBE2D4, COQ8A, PNPLA2, PLAAT3, HLA-DMA, LYNX1, PPARG, DBNDD2, DUSP22, PLPP3, PLIN4, ILRUN, TIMP4, S100A4, PLA2G2A, RILPL1, NINJ1, LHX6, CDC42EP4, SLC8B1, CD14, NRN1,
HLA-DPA1, CTSL, ITGAX, S1PR4, C4A, PARVB, NRROS, AQP9, AQP1, TAPBPL, TMEM176A, MMRN2, SMIM12, ANXA11, NCF4, FES, WFS1, IGHV3-33, HLA-DRB3, MS4A7, IGHV3-7, PHYHIP, CCL18, TMC8, CSGALNACT1,
CD52, HADHA, TMEM109, IGLV2-14, IGLV2-11, CES2, C1orf115, IGHA1, DYNLL2, HLA-DPB1, ZBTB7C, TLR8, PLPP1, EVI2B, TLE2, SH3RF3, SLCO2A1, HADHB, TYMP, RILP, ALDH1L1, FCMR, RAMP3, ADH1B, ADCY3,
TMBIM4, SEMA3G, BSG, FBP1, HMOX2, TNS2, CD300LB, CHIT1, UBL4A, SLC27A1, CCND3, TMEM205, IGFLR1, KIF1C, ESAM, FBXO31, ADORA3, HLA-E, RIPK3, ITGB4, CCN5, HSPB8, SNRNP35, NR1H3, FBXW5,
EPHX1, MRPS18B, PRELP, NFS1, PEBP4, CCL23, CD8A, CD37, SIRT2, TGFBR2, CHPT1, H6PD, MARCHF2, LRG1, ADPRH, CBX7, IFNGR1, HPCAL1, TNXB, RAB6B, CD86, HHATL, DHRS7B, CUEDC1, GYPC,
DNPEP, SPRYD3, TCAP, RNASE6, MYH11, ZBTB7A, CLEC14A, ASB13, MOB3C, SPNS2, SLC25A4, ZBTB47, PTGDS, PEBP1, MSR1, COPS8, FUNDC2, BCL7B, LAIR1, NR1H2, ITGA7, A2M, MFNG, HSPA12B, ACSS2,
GIMAP6, HEYL, PLPBP, EPN2, TMEM120A, PTP4A3, FAM110D, SH3BP2, SIGLEC7, SRL, FXN, GGT5, CHCHD4, RARRES1, CXCR1, IFI35, AGPAT2, DIPK2B, B3GALT4, IGKV2-28, IGLV3-21, NFIC, DPT, INSYN1, AGT,
DCN, ZFP36L2, MYH14, FBXW4, DUSP23, DUSP3, SPRY1, ARMH3, IQSEC1, PCOLCE2, RPL3L, GTF3A, RASL12, SERPINB6, ADI1, GRPEL1, LGALS3BP, IFITM2, LRPAP1, MAP3K6, KCNK1, RHOB, NCF2, FAM50B, SUMO3
